18483624-Table1
Homo sapiens, Harmonizome dataset GeneSigDB Published Gene Signatures

Study: PMID:18483624
Link: http://genesigdb.org/genesigdb/signaturedetail.jsp?signatureId=18483624-Table1
Set type: PubMedID
Association: gene-PubMedID associations by PubMedID of publication reporting gene signature
Measurement: association by data aggregation

Genes (31):
- TNFRSF9 (TNF receptor superfamily member 9)
- IL2RG (interleukin 2 receptor subunit gamma)
- LIF (LIF interleukin 6 family cytokine)
- BMP2 (bone morphogenetic protein 2)
- CD83 (CD83 molecule)
- CXCL1 (C-X-C motif chemokine ligand 1)
- ICAM1 (intercellular adhesion molecule 1)
- ACVR1 (activin A receptor type 1)
- CXCL8 (C-X-C motif chemokine ligand 8)
- IFNGR1 (interferon gamma receptor 1)
- SDC4 (syndecan 4)
- IL1R2 (interleukin 1 receptor type 2)
- PIGA (phosphatidylinositol glycan anchor biosynthesis class A)
- B3GNT5 (UDP-GlcNAc:betaGal beta-1,3-N-acetylglucosaminyltransferase 5)
- JUNB (JunB proto-oncogene, AP-1 transcription factor subunit)
- ACKR4 (atypical chemokine receptor 4)
- IL7R (interleukin 7 receptor)
- B3GNT1
- OSMR (oncostatin M receptor)
- FGFR3 (fibroblast growth factor receptor 3)
- ST6GAL1 (ST6 beta-galactoside alpha-2,6-sialyltransferase 1)
- BMP7 (bone morphogenetic protein 7)
- CXCL3 (C-X-C motif chemokine ligand 3)
- IL6ST (interleukin 6 cytokine family signal transducer)
- IGFBP1 (insulin like growth factor binding protein 1)
- IFNGR2 (interferon gamma receptor 2)
- UGT8 (UDP glycosyltransferase 8)
- PSEN1 (presenilin 1)
- AREG (amphiregulin)
- CXCL10 (C-X-C motif chemokine ligand 10)
- CCL20 (C-C motif chemokine ligand 20)
